Organism: Homo sapiens
Source: Enrichr library PFOCR Pathways 2023
Set type: genes read from a pathway figure of a published paper
Resource: https://pfocr.wikipathways.org/

Genes (16):
- BCL2 (BCL2 apoptosis regulator)
- BCR (BCR activator of RhoGEF and GTPase)
- CD19 (CD19 molecule)
- EBP (EBP cholestenol delta-isomerase)
- FGF2 (fibroblast growth factor 2)
- FGFR1 (fibroblast growth factor receptor 1)
- FRS2 (fibroblast growth factor receptor substrate 2)
- GRB2 (growth factor receptor bound protein 2)
- HGF (hepatocyte growth factor)
- HPSE (heparanase)
- MMP2 (matrix metallopeptidase 2)
- MMP9 (matrix metallopeptidase 9)
- NLK (nemo like kinase)
- TNF (tumor necrosis factor)
- TRADD (TNFRSF1A associated via death domain)
- VEGFA (vascular endothelial growth factor A)

Set: PMC6948348 F4
Study: PMC6948348
